GO term: mu-type opioid receptor binding
Species: Homo sapiens
Database: Gene Ontology annotations
Description: Binding to a mu-type opioid receptor.
Identifier: GO:0031852
Parent terms: is a opioid receptor binding
Aspect: molecular function
Evidence codes: IBA biological aspect of ancestor

Genes annotated directly (1):
- GNAO1 (G protein subunit alpha o1): enables, IBA
